ZNF536 (Homo sapiens): relations recorded in curated interaction databases

ZNF536 interacts with ACTR3 (BioGRID) [PMID 34079125]; APEX1 (BioGRID) [PMID 34079125]; ASF1A (BioGRID) [PMID 34079125]; CALM1 (BioGRID) [PMID 35271311]; CALM2 (BioGRID) [PMID 35271311]; CALM3 (BioGRID) [PMID 35271311]; CCDC71 (BioGRID) [PMID 34780483]; CENPA (BioGRID) [PMID 34079125]; CIAO2B (BioGRID) [PMID 23891004]; COIL (BioGRID) [PMID 34079125]; DBNL (BioGRID) [PMID 35271311]; DHX40 (BioGRID) [PMID 34079125]; EN1 (IntAct/BioGRID) [PMID 35140242]; FBXO38 (BioGRID) [PMID 30804394]; FOXC2 (IntAct/BioGRID) [PMID 25609649]; FOXI1 (IntAct/BioGRID) [PMID 35140242]; FOXJ2 (IntAct/BioGRID) [PMID 25609649]; FOXL1 (IntAct/BioGRID) [PMID 35140242]; GATA2 (IntAct/BioGRID) [PMID 35140242]; GATA3 (IntAct/BioGRID) [PMID 35140242]; GCM1 (IntAct/BioGRID) [PMID 35140242]; GOLGA2 (BioGRID) [PMID 34079125]; H1-1 (IntAct/BioGRID) [PMID 30021884]; H1-5 (IntAct/BioGRID) [PMID 30021884]; HDAC1 (BioGRID) [PMID 34709266].
ZNF536 interacts with HNF1B (IntAct/BioGRID) [PMID 35140242]; KLF12 (IntAct/BioGRID) [PMID 35140242]; KLF3 (IntAct/BioGRID) [PMID 35140242]; LHX2 (IntAct/BioGRID) [PMID 35140242]; LHX6 (IntAct/BioGRID) [PMID 35140242]; MMS19 (BioGRID) [PMID 22678362]; MYB (IntAct/BioGRID) [PMID 35140242]; MYC (IntAct/BioGRID) [PMID 35140242]; NFIX (IntAct/BioGRID) [PMID 35140242]; NR3C1 (BioGRID) [PMID 31182584]; PAX6 (IntAct/BioGRID) [PMID 35140242]; PAX9 (IntAct/BioGRID) [PMID 35140242]; PHF21A (BioGRID) [PMID 34709266]; PHIP (BioGRID) [PMID 31753913]; PPARG (IntAct/BioGRID) [PMID 35140242]; RCOR1 (BioGRID) [PMID 34709266]; RIGI (BioGRID) [PMID 32513696]; S100B (BioGRID) [PMID 33961781]; SOX2 (IntAct/BioGRID) [PMID 23667531, 28794006, 35140242]; SP100 (BioGRID) [PMID 31753913]; SP7 (IntAct/BioGRID) [PMID 35140242]; TBR1 (IntAct/BioGRID) [PMID 35140242]; TBXT (IntAct/BioGRID) [PMID 35140242]; TEAD1 (IntAct/BioGRID) [PMID 35140242]; TEAD2 (IntAct/BioGRID) [PMID 25609649].
ZNF536 interacts with TERF2IP (BioGRID) [PMID 34079125]; TLX1 (IntAct/BioGRID) [PMID 35140242]; ZNF330 (BioGRID) [PMID 34079125].